Organism: Rattus norvegicus
Source: Alliance of Genome Resources disease annotations
Evidence codes: IEA electronic annotation

Associated genes (1):
- Camk2a (calcium/calmodulin-dependent protein kinase II alpha): implicated via orthology, IEA based on CAMK2A (Hsa)

Disease: autosomal dominant intellectual developmental disorder 53
An autosomal dominant intellectual developmental disorder that has material basis in heterozygous mutation in the CAMK2A gene on chromosome 5q32.
Identifier: DOID:0080228
Synonyms: autosomal dominant mental retardation 53; INTELLECTUAL DISABILITY, AUTOSOMAL DOMINANT 53; MRD53
Parent terms: is a autosomal dominant intellectual developmental disorder
